abnormal heart left ventricle weight
Mus musculus (genes given as human orthologs), Harmonizome dataset MPO Gene-Phenotype Associations

anomaly in the average weight of the left ventricle compared to the control (Mammalian Phenotype Ontology, MP_0020204)

Link: http://www.informatics.jax.org/searches/Phat.cgi?id=MP:0020204
Set type: phenotype
Association: gene-phenotype associations from phenotyping studies of knockout mice
Measurement: association by various assays depending on phenotype

Genes (21):
- AGTR2 (angiotensin II receptor type 2)
- CKM (creatine kinase, M-type)
- COX7A1 (cytochrome c oxidase subunit 7A1)
- CSRP3 (cysteine and glycine rich protein 3)
- EPO (erythropoietin)
- GATA5 (GATA binding protein 5)
- IDUA (alpha-L-iduronidase)
- ITGB3 (integrin subunit beta 3)
- MYLK3 (myosin light chain kinase 3)
- NCOR1 (nuclear receptor corepressor 1)
- NDUFS6 (NADH:ubiquinone oxidoreductase subunit S6)
- NEDD4L (NEDD4 like E3 ubiquitin protein ligase)
- PLA2G4A (phospholipase A2 group IVA)
- PNPLA2 (patatin like domain 2, triacylglycerol lipase)
- SMTN (smoothelin)
- TERC (telomerase RNA component)
- THBS4 (thrombospondin 4)
- TIMP4 (TIMP metallopeptidase inhibitor 4)
- TLR2 (toll like receptor 2)
- TTN (titin)
- VDR (vitamin D receptor)
